Organism: Homo sapiens
Source: ChEA3, ENCODE ChIP-seq library
Content: genes bound by the factor in one ENCODE ChIP-seq experiment

Putative targets (268):
IER5L, DLST, PARP2, YY1AP1, UIMC1, UFSP2, LACTB2, SNORD49B, KANSL3, NR4A2, AMOTL2, DOT1L, BCL6, SNRNP70, CDK12, MED1, H2AC21, ANKRD12, ELF3, SLC35E2B, SASH1, LRSAM1, FGA, NOP56, PAXBP1,
RNASEK, SLC12A2, CCN1, UHRF2, RPL17, AKIRIN1, RNF167, SS18, TAF15, NCAPG, CNOT6, UTP18, IREB2, ZNF76, FOS, YOD1, LDHA, STC1, MTERF3, COX11, CPSF2, RPPH1, CFAP221, LRPPRC, IFT52,
VEZF1, ATF6, ARL4A, CCN2, SKIL, CENPP, PTCD2, UQCRC2, NPHP4, PHRF1, PIK3R3, IRF2BPL, UQCRH, POLR2L, DAP3, DVL2, STX16, FLCN, ANKRD13A, PIP4K2B, NOL8, IL11, FRAT2, UBE2A, PLS3,
SELENOW, SEPTIN7, CEP63, MIR1292, PMVK, SYVN1, RFESD, TMEM79, RHCG, SMARCA5, CTPS1, ERLIN2, GCNT2, TBL1X, GPBP1, TFPI2, PNN, GRK4, ANAPC13, NR6A1, MTCH1, OGA, DDX20, TIGD5, DNMT1,
NSUN6, ITGB1, MICU3, RDX, SMC3, CYB5D1, UBE2B, PFDN4, HSPE1-MOB4, USP15, CIP2A, CD164, IQCH, UCHL1, UGT2B15, MIR4651, CWC27, RPH3AL, MIR663A, ERCC6L2-AS1, LPP, FRMD6-AS1, TARDBP, PUF60, RPL26,
PRKCI, SMG7-AS1, SMG5, HDAC2, DNAJC9, ANKRD1, SLC45A4, SLC7A5, BZW2, ZNF143, TADA3, SNAP29, MIR3175, PPCDC, CUL2, PRDM10-DT, FRAT1, TUBGCP5, TCP11L2, LATS2, UPF3A, GNB2, GLIS3, CDCA7L, BANP,
CDON, SIRT4, PSMD5, CXCL8, ZNF300, TEAD1, RPN2, CHMP3, STYXL1, SLC25A11, LAMP1, NOL9, STXBP4, RNU4ATAC, DZIP3, CENPE, AAGAB, DPP9, ABCC2, SKA3, PAPPA, STAT6, ZFAND3, PPP4R3B, DISP3,
SYNRG, ZZZ3, MRPS24, MAZ, NFE2L2, PI4KA, OXR1, HES1, TTC32, GATA6, UGDH, TGFBR2, FAM110A, MRPS27, HAP1, UROS, MIR3936, NEMF, RMND5B, NAA38, IKBKG, CASC3, EEF1D, ANKFY1, EWSR1,
ARPC4-TTLL3, RHBDD3, HSPE1, PQBP1, NR5A2, LRRC41, CDC37L1, DDX54, ANKMY2, PSIP1, SRI, DHRS7, PURA, STX16-NPEPL1, ITSN1, PTDSS1, SUPT5H, BTBD10, NUDT9, ATF7, EBLN3P, MDH2, IER3, BCCIP, RND1,
INKA2, EED, RPL12, ZNF280D, SULT2B1, NANP, FOXJ3, LINC00313, PRDM10, GPR108, JADE1, HSPA4, PFKFB2, KCNAB2, POR, CCDC85C, POLG, UBA1, MYL12A, NDUFB1, PTP4A1, MIR210HG, MTUS1, MIRLET7A2, DCAF16,
DENR, RNU12, MARCHF7, RPL10A, TRAM1, HAUS8, FUS, NOP14, NDST2, WDR77, SLC25A45, SREK1IP1, AGR2, QRICH1, WDR6, MYL12B, RC3H2, RBM39

Experiment (factor, cell type, genome): GATA3 A549 HG19
